# outflow tract septum morphogenesis (GO:0003148)

Organism: Homo sapiens
Source: miEAA, GO Annotations indirect mature

microRNAs (611):
hsa-miR-6511a-3p, hsa-miR-4739, hsa-miR-6820-5p, hsa-miR-371b-5p, hsa-miR-6880-5p, hsa-miR-3175, hsa-miR-6739-3p, hsa-miR-193a-3p, hsa-miR-3163, hsa-miR-6715b-3p, hsa-miR-4728-3p, hsa-miR-20a-5p, hsa-miR-200a-3p, hsa-miR-302f, hsa-miR-4465, hsa-miR-215-5p, hsa-miR-186-5p, hsa-miR-18a-5p, hsa-miR-765, hsa-miR-6720-5p, hsa-miR-4310, hsa-miR-7-5p, hsa-miR-4700-5p, hsa-miR-633, hsa-miR-7977,
hsa-miR-4485-5p, hsa-miR-548t-5p, hsa-miR-548c-3p, hsa-miR-4668-5p, hsa-miR-422a, hsa-miR-4799-5p, hsa-miR-4667-5p, hsa-miR-124-3p, hsa-miR-4529-3p, hsa-miR-3609, hsa-miR-3118, hsa-miR-4783-5p, hsa-miR-3620-3p, hsa-miR-6893-5p, hsa-miR-6072, hsa-miR-4755-5p, hsa-miR-891a-5p, hsa-miR-3690, hsa-miR-6086, hsa-miR-548ah-5p, hsa-miR-378a-3p, hsa-miR-885-3p, hsa-miR-378f, hsa-miR-6134, hsa-miR-378h,
hsa-miR-338-3p, hsa-miR-520e-3p, hsa-miR-5590-3p, hsa-miR-5582-3p, hsa-miR-19b-3p, hsa-miR-6127, hsa-miR-192-5p, hsa-miR-1197, hsa-miR-378e, hsa-miR-4802-3p, hsa-miR-8076, hsa-miR-125b-5p, hsa-miR-378d, hsa-miR-4685-3p, hsa-miR-1908-5p, hsa-miR-4287, hsa-miR-8055, hsa-miR-153-3p, hsa-miR-6722-3p, hsa-miR-4801, hsa-miR-154-5p, hsa-miR-6076, hsa-miR-370-3p, hsa-miR-16-5p, hsa-miR-3180,
hsa-miR-3191-3p, hsa-miR-6862-3p, hsa-miR-6129, hsa-miR-940, hsa-miR-548aw, hsa-miR-891b, hsa-miR-5589-3p, hsa-miR-103a-2-5p, hsa-miR-2115-3p, hsa-miR-24-1-5p, hsa-miR-6513-3p, hsa-miR-4713-3p, hsa-miR-6741-3p, hsa-miR-4521, hsa-miR-548az-5p, hsa-miR-4796-3p, hsa-miR-8066, hsa-miR-211-5p, hsa-miR-1249-5p, hsa-let-7d-5p, hsa-miR-4671-3p, hsa-miR-944, hsa-miR-183-5p, hsa-miR-302a-3p, hsa-miR-7161-5p,
hsa-miR-5688, hsa-miR-106b-5p, hsa-miR-4693-5p, hsa-miR-1912-3p, hsa-miR-206, hsa-miR-6820-3p, hsa-miR-520d-3p, hsa-miR-302b-5p, hsa-miR-224-5p, hsa-miR-6890-3p, hsa-miR-3978, hsa-miR-6784-3p, hsa-miR-548t-3p, hsa-miR-550b-3p, hsa-miR-568, hsa-miR-519e-5p, hsa-miR-4516, hsa-miR-3180-3p, hsa-miR-4638-3p, hsa-miR-142-5p, hsa-miR-4800-3p, hsa-miR-302d-3p, hsa-miR-1185-2-3p, hsa-miR-658, hsa-miR-580-3p,
hsa-miR-24-2-5p, hsa-miR-5698, hsa-miR-181a-5p, hsa-miR-499b-3p, hsa-miR-106a-3p, hsa-miR-139-3p, hsa-miR-891a-3p, hsa-miR-548at-3p, hsa-miR-23a-5p, hsa-miR-892c-3p, hsa-miR-610, hsa-miR-19a-3p, hsa-miR-6509-5p, hsa-miR-1538, hsa-miR-5694, hsa-miR-155-5p, hsa-miR-6787-5p, hsa-miR-520d-5p, hsa-miR-524-5p, hsa-miR-452-5p, hsa-miR-4434, hsa-miR-6818-5p, hsa-miR-302d-5p, hsa-miR-218-2-3p, hsa-miR-29a-3p,
hsa-miR-6891-5p, hsa-miR-335-5p, hsa-miR-4520-2-3p, hsa-miR-548l, hsa-miR-3689d, hsa-miR-93-3p, hsa-miR-6721-5p, hsa-miR-548g-5p, hsa-miR-548u, hsa-miR-548f-5p, hsa-miR-603, hsa-miR-7162-3p, hsa-miR-4530, hsa-miR-1229-3p, hsa-miR-199b-5p, hsa-miR-6766-3p, hsa-miR-4295, hsa-miR-369-3p, hsa-miR-582-5p, hsa-miR-6865-3p, hsa-miR-1281, hsa-miR-31-5p, hsa-miR-3189-5p, hsa-miR-663a, hsa-miR-6794-5p,
hsa-miR-7703, hsa-miR-377-5p, hsa-miR-4745-3p, hsa-miR-144-3p, hsa-miR-17-5p, hsa-miR-4781-5p, hsa-miR-93-5p, hsa-miR-148a-3p, hsa-miR-655-3p, hsa-miR-1322, hsa-miR-4747-3p, hsa-miR-631, hsa-miR-423-3p, hsa-miR-128-3p, hsa-miR-766-5p, hsa-miR-134-5p, hsa-miR-520c-3p, hsa-miR-223-5p, hsa-miR-4644, hsa-miR-574-5p, hsa-miR-3133, hsa-miR-519c-3p, hsa-miR-378i, hsa-miR-892b, hsa-miR-6816-3p,
hsa-miR-135b-5p, hsa-miR-4726-3p, hsa-miR-425-3p, hsa-miR-519a-3p, hsa-miR-6511b-3p, hsa-miR-8084, hsa-miR-9500, hsa-miR-486-3p, hsa-miR-6851-5p, hsa-miR-203a-3p, hsa-miR-3616-5p, hsa-miR-574-3p, hsa-miR-561-3p, hsa-miR-7850-5p, hsa-miR-548n, hsa-miR-4501, hsa-miR-2054, hsa-miR-8085, hsa-miR-564, hsa-miR-149-3p, hsa-miR-4520-3p, hsa-miR-1976, hsa-miR-6749-3p, hsa-miR-526b-5p, hsa-miR-4723-5p,
hsa-miR-4684-3p, hsa-miR-1972, hsa-miR-3150b-3p, hsa-miR-10b-5p, hsa-miR-23b-5p, hsa-miR-6757-3p, hsa-miR-129-5p, hsa-miR-5692c, hsa-miR-25-5p, hsa-miR-1295b-5p, hsa-miR-943, hsa-miR-3065-5p, hsa-miR-744-5p, hsa-miR-606, hsa-miR-409-3p, hsa-miR-1207-5p, hsa-miR-34a-3p, hsa-miR-147a, hsa-miR-5193, hsa-miR-8062, hsa-miR-7847-3p, hsa-miR-4722-5p, hsa-miR-6746-5p, hsa-miR-1185-1-3p, hsa-miR-205-5p,
hsa-miR-378c, hsa-miR-1247-3p, hsa-miR-1909-3p, hsa-miR-664a-5p, hsa-miR-6885-3p, hsa-miR-6816-5p, hsa-miR-27a-3p, hsa-miR-4731-3p, hsa-miR-6758-5p, hsa-miR-26a-5p, hsa-miR-190a-3p, hsa-miR-4699-5p, hsa-miR-6810-5p, hsa-miR-4649-3p, hsa-miR-4768-3p, hsa-miR-7157-5p, hsa-miR-4445-5p, hsa-miR-320a-3p, hsa-miR-7849-3p, hsa-miR-218-5p, hsa-miR-6760-5p, hsa-miR-6849-3p, hsa-miR-331-5p, hsa-miR-888-5p, hsa-miR-4510,
hsa-miR-4638-5p, hsa-miR-6801-3p, hsa-miR-6077, hsa-miR-4762-3p, hsa-miR-4292, hsa-miR-6826-3p, hsa-miR-301b-3p, hsa-miR-6808-5p, hsa-miR-4273, hsa-miR-6130, hsa-miR-1825, hsa-miR-8079, hsa-miR-6791-5p, hsa-miR-6783-3p, hsa-miR-5196-5p, hsa-miR-4306, hsa-miR-3615, hsa-miR-1180-3p, hsa-miR-616-3p, hsa-miR-514a-3p, hsa-miR-4438, hsa-miR-1468-3p, hsa-miR-6715a-3p, hsa-miR-3613-3p, hsa-miR-219a-5p,
hsa-miR-302e, hsa-miR-6883-5p, hsa-miR-1276, hsa-miR-184, hsa-miR-665, hsa-miR-4794, hsa-miR-3180-5p, hsa-miR-5701, hsa-miR-383-3p, hsa-miR-6770-5p, hsa-miR-101-3p, hsa-miR-199a-5p, hsa-miR-4316, hsa-miR-8485, hsa-miR-140-5p, hsa-miR-6080, hsa-miR-375-3p, hsa-miR-6829-3p, hsa-miR-429, hsa-miR-125a-5p, hsa-miR-98-5p, hsa-miR-3140-3p, hsa-miR-744-3p, hsa-miR-4528, hsa-miR-486-5p,
hsa-miR-5692a, hsa-miR-27b-3p, hsa-miR-1-3p, hsa-miR-301a-3p, hsa-miR-3920, hsa-miR-548as-3p, hsa-miR-6778-3p, hsa-miR-4772-3p, hsa-miR-6870-5p, hsa-miR-520b-3p, hsa-miR-196b-5p, hsa-miR-6511a-5p, hsa-miR-1260b, hsa-miR-638, hsa-miR-4732-5p, hsa-miR-6831-5p, hsa-miR-152-3p, hsa-miR-363-3p, hsa-miR-499a-3p, hsa-miR-488-3p, hsa-miR-595, hsa-miR-4747-5p, hsa-miR-5585-3p, hsa-miR-6506-5p, hsa-miR-9-5p,
hsa-miR-548ap-3p, hsa-miR-6832-3p, hsa-miR-32-5p, hsa-miR-6806-5p, hsa-miR-141-3p, hsa-miR-377-3p, hsa-miR-590-5p, hsa-miR-374b-5p, hsa-miR-137-3p, hsa-miR-153-5p, hsa-miR-25-3p, hsa-miR-4782-3p, hsa-miR-3185, hsa-miR-1304-3p, hsa-miR-508-3p, hsa-miR-197-3p, hsa-miR-299-5p, hsa-miR-372-3p, hsa-miR-95-5p, hsa-miR-636, hsa-miR-4720-3p, hsa-miR-4537, hsa-miR-4446-5p, hsa-miR-7151-3p, hsa-miR-181d-5p,
hsa-miR-6742-3p, hsa-miR-200c-3p, hsa-miR-6836-3p, hsa-miR-5700, hsa-miR-302c-3p, hsa-miR-6731-3p, hsa-miR-1277-5p, hsa-miR-942-3p, hsa-miR-515-5p, hsa-miR-495-3p, hsa-miR-367-3p, hsa-miR-520h, hsa-miR-6126, hsa-miR-148b-3p, hsa-miR-548at-5p, hsa-miR-455-3p, hsa-miR-6792-3p, hsa-miR-33a-3p, hsa-miR-3622b-5p, hsa-miR-519b-3p, hsa-miR-5692b, hsa-miR-3606-5p, hsa-miR-483-3p, hsa-miR-1237-3p, hsa-miR-6867-5p,
hsa-miR-7152-5p, hsa-miR-331-3p, hsa-miR-1228-5p, hsa-miR-933, hsa-miR-135a-5p, hsa-miR-324-5p, hsa-miR-548x-5p, hsa-miR-6810-3p, hsa-miR-431-5p, hsa-miR-3173-3p, hsa-miR-548ao-5p, hsa-miR-4695-3p, hsa-miR-181c-5p, hsa-miR-3661, hsa-miR-342-5p, hsa-miR-196a-5p, hsa-miR-19b-1-5p, hsa-miR-216a-5p, hsa-miR-1910-3p, hsa-miR-921, hsa-miR-4323, hsa-miR-6802-3p, hsa-miR-1245a, hsa-miR-4325, hsa-miR-615-3p,
hsa-miR-8089, hsa-miR-3160-5p, hsa-miR-6797-3p, hsa-miR-4698, hsa-miR-551b-5p, hsa-miR-20b-5p, hsa-miR-6750-5p, hsa-miR-378b, hsa-miR-6736-3p, hsa-miR-769-3p, hsa-miR-5693, hsa-miR-217-5p, hsa-miR-6771-5p, hsa-miR-7159-5p, hsa-miR-8080, hsa-miR-144-5p, hsa-miR-373-5p, hsa-miR-5001-3p, hsa-miR-513a-5p, hsa-miR-1207-3p, hsa-miR-5571-3p, hsa-miR-670-3p, hsa-let-7i-5p, hsa-miR-3200-5p, hsa-miR-200b-3p,
hsa-miR-449b-5p, hsa-miR-520a-3p, hsa-miR-4691-5p, hsa-miR-421, hsa-miR-6856-5p, hsa-miR-5197-3p, hsa-miR-6777-3p, hsa-miR-3144-5p, hsa-miR-4493, hsa-miR-6731-5p, hsa-miR-3153, hsa-miR-1253, hsa-miR-6764-5p, hsa-let-7f-2-3p, hsa-miR-1272, hsa-miR-1321, hsa-miR-4722-3p, hsa-miR-5011-5p, hsa-miR-6785-5p, hsa-miR-544b, hsa-miR-3124-3p, hsa-miR-619-5p, hsa-miR-449c-5p, hsa-miR-519d-3p, hsa-miR-4293,
hsa-miR-100-3p, hsa-miR-4784, hsa-miR-7156-5p, hsa-miR-125b-1-3p, hsa-miR-505-3p, hsa-miR-378a-5p, hsa-miR-4756-5p, hsa-miR-181b-5p, hsa-miR-5703, hsa-miR-29b-3p, hsa-miR-6761-5p, hsa-miR-4716-5p, hsa-miR-3074-5p, hsa-miR-6739-5p, hsa-miR-655-5p, hsa-miR-8058, hsa-miR-6835-3p, hsa-miR-3164, hsa-miR-145-5p, hsa-miR-3135b, hsa-miR-6852-5p, hsa-miR-1200, hsa-miR-4252, hsa-miR-656-3p, hsa-miR-4531,
hsa-miR-26b-5p, hsa-miR-484, hsa-miR-448, hsa-miR-34a-5p, hsa-miR-630, hsa-miR-6747-3p, hsa-miR-4327, hsa-let-7b-5p, hsa-miR-6512-3p, hsa-miR-373-3p, hsa-miR-6787-3p, hsa-miR-4324, hsa-miR-29a-5p, hsa-miR-21-5p, hsa-miR-202-5p, hsa-miR-548ax, hsa-miR-526b-3p, hsa-miR-130b-3p, hsa-miR-182-5p, hsa-miR-510-3p, hsa-miR-1827, hsa-miR-4763-3p, hsa-miR-5584-5p, hsa-miR-3666, hsa-miR-548aa,
hsa-miR-6822-5p, hsa-miR-34c-5p, hsa-miR-122b-5p, hsa-miR-4284, hsa-miR-514b-3p, hsa-miR-5009-5p, hsa-miR-6891-3p, hsa-miR-4728-5p, hsa-miR-1264, hsa-miR-4772-5p, hsa-miR-185-5p, hsa-miR-548aj-5p, hsa-miR-6800-3p, hsa-miR-6133, hsa-miR-6758-3p, hsa-miR-1183, hsa-miR-876-3p, hsa-miR-219b-3p, hsa-miR-4650-5p, hsa-miR-2682-5p, hsa-miR-1915-3p, hsa-miR-450b-3p, hsa-miR-92a-3p, hsa-miR-1287-5p, hsa-miR-6823-5p,
hsa-miR-302a-5p, hsa-miR-100-5p, hsa-miR-92b-3p, hsa-miR-146a-5p, hsa-miR-384, hsa-miR-6733-5p, hsa-miR-5006-3p, hsa-miR-4716-3p, hsa-miR-623, hsa-miR-374a-5p, hsa-miR-24-3p, hsa-miR-6844, hsa-miR-6797-5p, hsa-miR-6791-3p, hsa-miR-548ay-3p, hsa-miR-383-5p, hsa-miR-34c-3p, hsa-miR-619-3p, hsa-miR-3192-3p, hsa-miR-365a-3p, hsa-miR-570-3p, hsa-miR-6832-5p, hsa-miR-1238-3p, hsa-miR-5195-5p, hsa-miR-503-5p,
hsa-miR-7975, hsa-miR-302b-3p, hsa-miR-4676-3p, hsa-let-7c-5p, hsa-miR-1297, hsa-miR-106a-5p, hsa-miR-511-3p, hsa-miR-130a-3p, hsa-miR-330-3p, hsa-miR-490-5p, hsa-miR-34b-5p, hsa-miR-616-5p, hsa-miR-6873-5p, hsa-miR-660-3p, hsa-miR-1343-3p, hsa-miR-4279, hsa-miR-889-5p, hsa-miR-6727-3p, hsa-miR-454-3p, hsa-miR-374c-5p, hsa-miR-573, hsa-miR-6840-3p, hsa-miR-3679-3p, hsa-miR-7111-5p, hsa-miR-1305,
hsa-miR-338-5p, hsa-miR-1307-3p, hsa-miR-555, hsa-miR-6881-5p, hsa-miR-8063, hsa-miR-548au-3p, hsa-miR-4652-5p, hsa-miR-204-5p, hsa-miR-449a, hsa-miR-3927-3p, hsa-miR-3196
